# sperm pseudopod variant

Organism: Caenorhabditis elegans
Source: WormBase phenotype annotations

Variation in the morphological appearance or composition of the pseudopod, a cellular projection that facilitates motility of the spermatozoa.

Genes whose perturbation gives this phenotype (17):
- cgh-1 (ATP-dependent RNA helicase cgh-1): (RNAi) WBPaper00004905
- elt-1 (GATA-type domain-containing protein;Transcription factor elt-1): (RNAi) WBPaper00034714
- F43G9.15 (ncRNA): (allele) WBPaper00001075
- fer-1 (C2 domain-containing protein;Sperm vesicle fusion protein fer-1): (allele) WBPaper00001075
- inpp-5K (Inositol polyphosphate 5-phosphatase): (allele) WBPaper00035231
- unc-15 (Paramyosin): (allele) WBPaper00000536
- unc-22 (Twitchin;non-specific serine/threonine protein kinase): (allele) WBPaper00000536
- unc-23 (BAG domain-containing protein): (allele) WBPaper00000536
- unc-45 (UNC-45/Cro1/She4 central domain-containing protein): (allele) WBPaper00000536
- unc-52 (Basement membrane proteoglycan;Basement membrane-specific heparan sulfate proteoglycan core protein;Ig-like domain-containing protein): (allele) WBPaper00000536
- unc-54 (Myosin-4): (allele) WBPaper00000536
- unc-60 (Actin-depolymerizing factor 2): (allele) WBPaper00000536
- unc-78 (Actin-interacting protein 1): (allele) WBPaper00000536
- unc-82 (Protein kinase domain-containing protein): (allele) WBPaper00000536
- unc-87 (Protein unc-87): (allele) WBPaper00000536
- unc-89 (Muscle M-line assembly protein unc-89): (allele) WBPaper00000536
- unc-90: (allele) WBPaper00000536

Identifier: WBPhenotype:0000509
Parent terms: is a sperm morphology variant
